Organism: Homo sapiens
Source: Harmonizome dataset GeneSigDB Published Gene Signatures
Set type: PubMedID
Association: gene-PubMedID associations by PubMedID of publication reporting gene signature
Measurement: association by data aggregation

Genes (86):
PDGFRA, GFAP, SOCS3, RYR2, SNAP25, ITGB2, NEFM, OSMR, CACNB3, GRIA1, NES, CP, TGFB1, SLC6A1, GAD2, MEIS1, QKI, MAPT, CCR1, C1QA, ATP2B2, ITGAM, DLX5, GCLM, GSR,
MAP2, CAPG, DLX1, CD68, STX1B, C3, DLX2, PAX6, CCR5, IGFBP5, PTPRC, GSN, CSF1R, CCL8, TXNRD1, G6PD, PTX3, MPEG1, VAMP2, CEBPD, SYP, TALDO1, PBX3, GJB6, GSTA4,
GPX3, GJB2, GAD1, GABRA2, NQO1, CEBPB, LGALS3, MAG, GRIA2, PMP22, CAT, GABRD, ENO2, SPP1, LPAR1, CPLX1, PLP1, STAT6, FTH1, SYT1, LCN2, INA, NFE2L2, PTGS1, JAK3,
CACNA1G, VAV1, LTC4S, DCX, OMP, ATP2A2, TNFRSF1A, CCL5, GRIN1, SLC8A1, CCL2

Gene list: 16014634-Table1
Study: PMID:16014634
Link: http://genesigdb.org/genesigdb/signaturedetail.jsp?signatureId=16014634-Table1
